GO term: calcium-ion regulated exocytosis
Species: Xenopus tropicalis
Database: Gene Ontology annotations
Description: The release of intracellular molecules (e.g. hormones, matrix proteins) contained within a membrane-bounded vesicle by fusion of the vesicle with the plasma membrane of a cell, induced by a rise in cytosolic calcium-ion levels.
Identifier: GO:0017156
Synonyms: calcium ion-dependent exocytosis
Parent terms: is a regulated exocytosis
Child terms with annotated genes: calcium ion-regulated exocytosis of neurotransmitter (3); zymogen granule exocytosis (1); dense core granule exocytosis (8); calcium ion regulated lysosome exocytosis (1)
Aspect: biological process
Evidence codes: IBA biological aspect of ancestor

Genes annotated directly (1):
- sdf4 (stromal cell derived factor 4): involved in, IBA

Further genes annotated to more specific terms (10):
cadps cadps2 rasef stxbp1 stxbp2 stxbp3 syt7 unc13a unc13b unc13c
